GO term: CMP-N-acetylneuraminate metabolic process
Species: Xenopus tropicalis
Database: Gene Ontology annotations
Description: The chemical reactions and pathways involving CMP-N-acetylneuraminate, a substance composed of 5-(acetylamino)-3,5-dideoxy-D-glycero-D-galacto-non-3-ulosonic acid in glycosidic linkage with cytidine monophosphate.
Identifier: GO:0046381
Synonyms: CMP-N-acetylneuraminate metabolism
Parent terms: is a nucleotide-sugar metabolic process
Aspect: biological process
Evidence codes: IBA biological aspect of ancestor

Genes annotated directly (1):
- cmah (cytidine monophospho-N-acetylneuraminic acid hydroxylase): involved in, IBA
